Gene list: synaptonemal structure (GO:0099086)
Species: Drosophila melanogaster
Database: FlyEnrichr library GO Cellular Component 2018
Set type: genes annotated to a Gene Ontology cellular component

Genes (9):
- c(3)G (crossover suppressor on 3 of Gowen)
- cona (corona)
- corolla (corolla)
- Mlh1 (Mlh1)
- narya (narya)
- nenya (nenya)
- solo (sisters on the loose)
- vilya (vilya)
- vtd (verthandi)
